# integral component of membrane (part 2 of 2)

Organism: Homo sapiens
Source: Harmonizome dataset GO Cellular Component Annotations 2015
Set type: cellular component

The component of a membrane consisting of gene products and protein complexes that have some part that penetrates at least one leaflet of the membrane bilayer. This component includes gene products that are buried in the bilayer with no exposure outside the bilayer. (Gene Ontology, GO_0016021)

Genes, continued:
ATPSCKMT, SLC25A28, ART1, PCDHA4, TMPRSS5, STYK1, GP5, OR4M1, TMCO5A, CISD1, TRPC6, SLC22A23, PTGER2, TMEM87B, FCER1G, HSD17B7, CD180, ABCD4, SLC9A8, CD3E, AIFM2, RHBDD3, BOK, BDKRB2, SEC14L2,
RYR1, KLRG1, CDH18, NCKAP1, ACER1, TIMM22, UGT1A3, GPR45, ZFYVE27, IL11RA, CRB3, SLC26A1, TSPAN13, ITPRIPL2, TMC7, CNPPD1, G6PC2, MAN2A1, SLC25A46, STS, CTAGE8, OR4B1, S1PR2, AQP2, SLC27A3,
PDCD1LG2, TRPC7, SLC9A1, LRRC8D, EIF2AK3, SHISAL1, SYT5, OR4K1, ADCY4, LRP2, SLC5A10, LRRN4, IFI27L1, FLT4, CCDC167, SREBF1, XKR6, ABCB6, TNFSF11, SLC25A52, NRXN3, SMIM19, UNC5CL, MRGPRX1, CD1E,
CD163, FCAR, ZDHHC15, MBOAT1, GPR155, SEMA4C, OR13J1, PCDHGC3, ANTXR2, ABTB3, FADS1, ASIC5, GLT8D1, KCNA3, RTP2, TMEM150A, OR2T2, TMED9, HNRNPM, OR51F2, OR10K1, P2RX1, MPC1L, CYP4F12, CSGALNACT2,
MFAP3, STARD3, OR6N2, B4GALT4, HM13, ATP2B1, LRRN1, CYP4V2, GPR82, SLAMF8, OR2K2, TRIM27, TSPAN33, ZP4, FRS2, STOM, TMEM35B, OR4F4, TM2D1, FCGR3A, GPA33, CCR3, SEC11A, SLC60A1, RNF148,
OR4D1, PGRMC1, SLC10A3, GPR78, RNF185, VSIR, GOLM1, SLC68A1, SLC16A3, MYORG, MBOAT7, SBF1, CXCR2, MMP25, SLC17A1, RHBG, SLC17A8, TMEM51, CCR6, OR8B2, SLC6A14, TMEM115, OR2M4, TMEM45B, LYVE1,
GOSR1, TMPRSS13, MADD, TMC6, MPP3, RHO, COL17A1, CSF1, PEX11A, CXCR1, TM4SF18, PECAM1, ADAM21, FXYD5, ABHD14A, OR8J3, CYB5R1, GPBAR1, IZUMO1, PLAAT4, OR1L8, CDH11, RDH11, BTLA, CDHR1,
MAN1C1, SLC25A53, TMC4, PLXNA1, OR3A1, EPHA4, GLT8D2, LYSMD3, NOTCH2, CRHR2, FUT9, STX10, PCDHA5, MARCHF1, TNFSF15, SYNGR2, SPATA31A6, SLC25A4, GLRA4, CYBRD1, CH25H, GALNT2, POMT1, PDZK1IP1, SERP1,
TMEM174, PODXL, SLC43A1, SLC22A2, SLC25A19, ST6GAL1, TMEM120B, UNC79, KIAA1549L, SCAP, TSPO, NDUFC2-KCTD14, ESR1, PIGV, VIPR2, PCDHGA2, PXYLP1, ZP2, POMK, RHOT2, OR2A4, SLC48A1, OTOF, GPR62, HRH3,
SUSD5, GALR2, OR8S1, CLMP, GCNT3, CHST13, OR1J1, PHB1, RNF128, MSMO1, ITM2C, EGF, CLCN4, OR5M1, CNNM2, BOC, CD300LF, OR5F1, CCR1, TMPRSS11D, SNN, CHRNB4, FAM174C, OR5AC2, PTGES2,
ERN2, OR5AN1, SEMA6B, B4GALNT3, ADRA1B, ST6GALNAC6, TMEM207, TMEM8B, OR8K1, PPM1L, ARL6IP6, GPR137B, CD207, CDH24, SLC12A4, TOMM20L, FGFR3, TRAPPC10, LRP4, CNTN2, SLC24A2, SLC39A5, OR2W5, SLC24A1, OR10V1,
SEMA6D, PHEX, OR10J3, EMC3, IL13RA2, SLC35G2, OR7A17, RNF145, P2RX5, SLC25A20, ERMP1, FRZB, DIO2, SLC12A8, GDPD1, GRM4, MADCAM1, CSMD2, FAABTP, SLC45A4, TAPT1, MT-ND2, MS4A15, ETFDH, OR5D16,
SGCG, CACHD1, CLDN1, SLC43A3, SLC11A1, HSD17B12, OR10A5, LRIG1, FUT5, STX8, NKAIN4, SLC8B1, GPR107, SYT14, HLA-DQB2, RNASEK, OR4F5, MARVELD3, PCDHB11, ADGRF2P, FREM2, CCRL2, GRM7, OR1S2, KCNJ11,
GRAMD1B, WSCD2, ADCY3, FAM174A, OR8G5, DMAC1, FAM163B, SMPD2, MFAP3L, PLPPR2, STX5, RNF149, TPTE, TIMM17A, SLC4A11, FRMD5, LILRB3, CYP46A1, UBE2J1, SLC7A4, F2RL3, PTGER1, TMCC2, DDR1, MT-CO3,
NDST2, TXNDC11, ENTREP2, PSD2, GPR61, TMEM126A, CMTR2, MGAT4C, USP19, FAM209B, MS4A2, CLCA4, APMAP, IL17RC, TCIRG1, ATL3, TRPM6, MAOB, EMCN, TMEM52, WBP1L, JPH3, TMEM44, SAMD8, CHST15,
KCNK2, TMEM183A, CKLF, TSPAN16, SLC29A3, FAT1, FMO2, TMEM145, GPR50, NPC1, OR9Q1, YIPF6, PTCH2, MCTP1, LSMEM1, GRAMD1A, PNPLA2, LPGAT1, SLC41A2, PPP1R3A, ATP2A1, GLRB, TRARG1, TMEM63B, BCL2L13,
ANO4, SMAD1, GPAT3, OR9G4, NDUFC2, CRTAM, COX8A, TMEM86B, NUMB, TMEM100, TMEM131L, UGT8, OR2T12, SCD5, MAMDC4, HILPDA, OR5P3, LRP12, ENPP3, TMED8, HLA-DPA1, SIGLEC11, LHFPL3, RIC1, PMEL,
TMED1, ABCB10, EPGN, GPR26, DERL3, KCNA6, NPFFR2, SCAMP4, PEX3, CD320, TMEM266, TMEM140, TRHR, CCDC90B, GRIN2A, PCNX4, HLA-DPB1, STAB2, NPSR1, FAAH2, SLC6A2, SLC2A4, TMBIM4, CLN6, SUN3,
CTNS, FAM171B, ADGRL2, FZD3, C19orf18, DSC2, OR5K2, SERINC5, TMTC2, THY1, TMEM130, DUOXA2, TMTC1, TMED3, LPCAT3, PCDHGB2, KLRD1, OR2L13, ENPP1, CLRN2, TMEM248, SLC25A3, IFNAR1, KCNA5, VSTM5,
LNPK, CLEC6A, NUS1, CDH6, TMTC3, OR7E24, IMPG2, ATP11C, STX16, EMC10, MT-ND5, TAS2R1, CYSLTR1, CMKLR2, GPR68, ABHD13, MFRP, B4GALT7, SPAG9, SLC18A3, TMEM72, VAMP7, OR12D2, OR8K3, AADACL4,
OR5AP2, PCDH12, INTS5, OR4N2, PTCHD4, SLC32A1, TMX1, LMTK2, TMEM128, SDHD, KDELR3, ADAM12, KCNN2, TPTE2, LARGE1, TYROBP, ZDHHC18, INTS1, TRAM1L1, CHRFAM7A, TMEM144, IL33R, ALG11, SLC36A1, HCN1,
LRP10, OR4C46, TMEM151A, PEX13, TAFA5, ATP11B, OR4X2, TIGIT, BCL2L1, GOSR2, HEPACAM, C1QTNF1, OR9Q2, ANTXR1, LAX1, OR7A10, NRXN1, LMAN2, LETMD1, FADS6, TMEM243, SLC25A39, M1AP, SLC12A5, GGCX,
ARMCX1, TFRC, RDH16, SLC9A3, DIPK1A, SIRPG, ATP2A2, UGT2A3, OR12D3, PROCR, XYLT1, TANGO6, TAS2R30, GALNT14, OR6F1, ANTKMT, SLC1A6, CAV1, GPR150, SLC44A2, TMEM116, MANSC1, VOPP1, SPAST, APCDD1,
SIDT2, HS3ST4, HPS1, CD1C, KLRB1, RGS9BP, TMEM161A, TMEM230, STEAP2, P4HTM, TACR2, ZFPL1, KIAA0319L, SLC31A1, OR56A5, LDLRAD3, B4GALNT1, TMEM270, B4GALT2, GET1, ADAM9, PTPRK, ALK, OR6B1, TLCD2,
UBIAD1, SDHC, FLVCR1, CLN8, SGCD, SARAF, KLHDC7A, CADM3, PLXNB2, GPR108, MS4A12, PCDHA2, APRG1, BMPR1B, ERBB2, SPG11, CYB561D1, PAQR3, GHRHR, ANKH, L2HGDH, HLA-DRB5, FOXRED1, CNTNAP1, TLR9,
LMF1, SLC3A2, SLC27A5, GALNT9, FAT2, LETM1, EPHA3, CDCP1, EVI2B, PCDHAC1, OR7D4, FIMP1, GRM8, PTPRS, RFNG, OR51T1, ALG10B, UGT2B10, ESYT3, SIRPA, TMCC3, DOLK, SLC22A9, TAS2R43, LRP5,
ERVFRD-1, LPAR4, OR2A5, MGST1, SIDT1, TMED5, IFI6, SLCO5A1, IL2RA, SELE, AQP9, FCGR2B, DIO3, SLC16A7, GALNT12, OR4K2, MFSD1, SLC25A22, OR1D2, KCNA4, HRH1, CYB561, TMEM95, TMEM54, CREB3L2,
VAMP4, CHRNB3, AWAT2, PTPRR, LTC4S, IL21R, PEAR1, PIGO, TMEM38A, GPR171, BTN3A3, ASTN1, DOLPP1, AWAT1, PNLDC1, ABCA1, TNFSF4, ROS1, GJB6, CYP51A1, KCNMB3, RDH10, CNTNAP5, CMTM7, TSPO2,
AADAC, MT-ND3, OTOP2, OR6C65, ST8SIA1, SLC13A3, TMEM278, CDIPT, NIPAL4, GABRA2, GALR1, NAALADL2, OR52D1, ORAI3, GPAM, TMEM202, GLIPR1L2, MGAT4B, ACP2, STX1B, SEC22A, TMEM219, LPAR5, LAT2, GYPA,
AGTR1, FADS2, CLDN15, IGF2R, ACSL3, EVC, ATF6, SCARF2, SCNN1B, LRBA, HIGD1A, OR52M1, GCGR, SGPP2, UGT1A1, SLC38A2, GPAT4, MMP14, OR1N1, TMEM184A, RNF182, FNDC4, SLC25A17, ACSL6, STX17,
UNC80, TMEM61, FFAR3, TMPRSS11B, RYR3, ATP6AP2, TMEM209, TNFSF18, MAS1L, TM9SF4, CD70, TMEM208, TMEM132B, RNF217, NRM, PLD6, EDNRA, VN1R1, TMEM158, MEGF8, C9, VAPA, OR2C1, VSTM1, LRAT,
VAMP3, MMP23B, OR11H4, KCNG3, ADAM17, ZAN, ST8SIA3, HSPA5, TMCO2, LHFPL6, RTN3, GPR174, CHST7, ELOVL7, SUSD4, BSCL2, MFNG, KCNK1, LINGO3, PCDHB6, DERL1, PCDHGB5, GRAMD2A, CSF1R, POMGNT2,
PANX2, NLGN3, GPR27, TAS2R40, GPR21, GGT5, ATRAID, SPATA31A5, TMEM62, AOC3, TSPAN19, SLC25A32, LRRC52, XKR3, HAS3, NDUFC1, RTL1, HLA-DQB1, RNF103, KIR3DL3, NDUFB11, OR7D2, CYBB, EPCAM, FAM180B,
OR6P1, OTOP1, SLC7A10, B3GLCT, SLC11A2, SPTSSA, OGFOD3, ARFGEF3, OR5D14, SLC7A6, MOGAT1, SIGLECL1, OR51E1, FA2H, PTGIR, CD164, CNMD, BMPR2, OR2L8, RTN1, NPR1, SLC30A5, OR4D10, MFSD8, LRRTM3,
SLC35D2, TMCO4, FNDC10, SLC5A8, ANK2, FAM234B, ABCA12, TMEM190, CEACAM4, SLC8A1, SLC38A8, SHISA8, CDH10, SLC25A40, CSF3R, FZD9, WFS1, OR4Q3, ST14, SLC38A4, ATP8A2, FAP, OR9G1, TMUB2, SLC9A5,
IMMT, SMAD5, OR4A15, MARCHF4, TMEM203, CDH4, LEMD1, LCTL, MIGA2, GPR87, UQCC5, UPK3A, ELFN2, ST3GAL2, SIGIRR, KREMEN1, SLC22A11, OR56B1, OR8K5, SLC7A3, XG, TMEM42, CYP4F3, FZD4, SIGMAR1,
OR51G2, KIDINS220, METTL25B, SLITRK3, CLDN2, NRSN1, TMEM235, TMEM11, ICAM1, SMIM21, SELENOS, SLC25A47, CD1D, UBE2J2, UPK2, ROBO3, NCAM2, OR4F17, TRABD2A, SLC51A, TMEM123, SLC13A1, GALR3, PAQR5, TGFA,
ADAM32, TSNARE1, SLC17A4, CYP4F11, TM2D2, SLC35G4, KIR2DL2, PAQR9, PTK7, OR4D6, ADRA1D, OR2AK2, MUL1, OR2A25, SMIM18, KCNK3, SLC35D1, SMCO4, TRPC1, OR10H3, ST8SIA5, TLR3, TAS2R9, SPEM1, STUM,
PVRIG, PLPP5, PCDHGA1, NDUFB1, STX11, BCAM, PEX11B, LPAR3, CD27, FGFR4, TLR4, MTNR1B, OR13C4, GABRR1, FXYD4, ATG9A, TMEM141, KCNA10, PIGT, RNF121, TAP2, MPPE1, PIGU, IGF1R, CADM2,
HLA-DQA2, YIPF2, CKAP4, SYNJ2BP, ARIH2OS, GAPT, GABBR1, UGT1A6, CCPG1, OR2T10, SIGLEC5, XKR5, YIPF5, OR14A16, SUSD1, ADGRB2, TVP23B, DYSF, LTB, CYB561D2, LRRN3, MTNAP1, TLR10, ARHGAP42, GFRAL,
GPRC5C, SORCS1, TNFRSF1A, TNFSF8, SEC22B, SLC25A5, CANX, STRA6, IL31RA, OR10H5, FCRL6, DDR2, LRRC3B, DLL3, NCR1, ATP13A2, OR10G3, TSPAN7, MOSPD2, GRIK4, CD53, WDFY4, ITM2A, TMEM59L, SIGLEC9,
MT-ATP6, STX2, PCDHA9, TMEM198, SMCO1, SLC7A7, VSTM4, CREB3L1, ABCB4, MCTP2, TM9SF1, TMPRSS4, B3GNT8, UTS2R, LILRA2, FAM234A, SLC16A14, SLC4A2, CD44, OR8H1, SGMS1, SLITRK5, DGAT1, PTPRCAP, SLC2A11,
CALHM5, SEZ6L2, PCDH8, LRP6, CWH43, EI24, FDFT1, LAMP3, CNNM3, GPNMB, HTR1B, ACER2, ANKAR, HS6ST2, ARL6IP1, ST6GALNAC1, PSENEN, KCNK4, CLDN19, GYPE, TMEM143, SDR16C5, OR51B5, OR10G7, BTN2A1,
COL23A1, RHOT1, SUSD6, GPR52, GPR137, OCA2, SEMA5A, SLC28A1, AGPAT2, MFSD6L, RPRML, PRRG3, TMEM92, ASIC2, COX15, SLC2A6, DSE, FKBP11, OR2A2, CMTM2, GJA4, TVP23A, LHFPL2, SYT1, MUC21,
GALNTL5, MPC1, ECEL1, UNC93A, AQP12A, TMEM220, TPBG, ACBD3, PDGFRB, ATP1A1, OR2G2, TSPAN18, KIR2DL1, RNF130, NIPAL1, EFNA4, GPR88, KCNG2, TREM1, FKTN, OR4S2, OTOP3, DPAGT1, TPSG1, GRAMD1C,
RNF19B, TMEM232, SLC25A12, SYT2, SLC14A2, ADCYAP1R1, SV2A, ST3GAL6, GALNT13, LTK, NPHS1, ATP5MC1, CEND1, OR10C1, SYPL1, FKBP8, SLC25A35, OR2T4, KIR2DL4, CLDN24, MGAM, PLP2, ELOA2, AQP12B, OR13C3,
ASAH2, STX1A, NPFFR1, B4GALT1, P2RY1, ECSCR, FLT1, GFY, MGST3, TBXAS1, F2RL1, SLC38A12, TMEM126B, MFSD2B, GPR119, SCN3B, IGSF5, LEMD2, KRTCAP2, PI4K2A, GRIN2C, S1PR4, GPR37L1, COX7C, BMPR1A,
KCNQ4, PCDHB7, QPCTL, KIR2DS1, ALG5, CNIH4, MEP1B, IL15, SLC30A9, SIRPB1, TGFBR3L, IL9R, PTTG1IP, SPCS2, EPHX4, RMP64, KDELR1, PCDHB3, DHRS3, TMEM244, LRRC3C, SLC41A1, MCEMP1, TRPV4, BET1L,
TMEM53, TOMM5, TEX2, KITLG, OR13C9, KLRC3, SLC66A3, OR4D11, SLC6A4, IL15RA, RNF167, AQP6, ATP2B3, CREB3L4, HS6ST1, COX7B2, KIR3DL1, CD247, PRRT2, NPTXR, PCDH10, TMEM18, HACD1, LRRC8E, QSOX2,
FAS, CFAP95, NKAIN1, TAS2R38, TMEM255A, OR51Q1, SLC25A18, EPHA8, BID, SLC50A1, PALM, CMTM1, HCAR1, OR7G3, PCDHGA8, OR11L1, VMP1, SLC15A2, SPPL3, DCBLD1, GJD2, STIM1, CDHR2, ACBD5, LRIG2,
TMEM17, SLC6A7, ERGIC1, ATP5MF, LAMP2, C3orf52, IGFLR1, CD79A, GPR153, FIBCD1, TOMM40, OSTM1, TSPAN6, FMO5, CISD2, SLC35G6, ADGRL4, YIPF3, SLC20A2, YWHAH-AS1, SLC25A37, BST2, TAOK2, SYP, S1PR3,
CRB2, PIGC, ZBED8L, EMP2, GPER1, CELSR3, TMEM170B, INPP5B, SMCO2, GJA9, ELAPOR2, SLC2A9, SLC67A1, PLXNA3, XBP1, BRI3, SLC2A1, OR6C75, CALHM4, DPP10, UNC5A, SORCS2, OR10T2, DRD2, ADAM15,
NTSR2, SMPD4, SMIM24, GPR85, FAM20B, RNF112, EVA1B, CHRM4, PTPRD, CMTM8, HHAT, OR6K3, FAM168B, GPR22, TSPAN2, PLXNA2, BDKRB1, KIAA1549, TMEM40, ACKR2, EMB, ATP10D, ENTREP1, SERINC2, MARCHF6,
XKRY, PTGDR2, ITGA2B, SLC12A3, CNTNAP2, EPHA6, C5AR1, SSR3, SPTLC1, TNFRSF10B, ABHD6, OR4C13, C19orf12, HCN2, AUP1, ADAM22, UQCR11, SLC2A2, TRPV6, PEMT, PRRT4, TPRA1, OR1S1, BRS3, OR10A3,
FCGR2C, IL5RA, OR8H2, GDPD4, UMODL1, SECTM1, THSD1, C2CD2L, MAN2A2, TMEM237, MGST2, GALNT5, MUC15, LPAR1, POPDC1, SGPP1, DSEL, FUT6, RXFP4, OR52J3, LRRC32, SLC1A7, YIPF1, COLEC12, SORT1,
SLC19A2, UQCC3, ECE2, CLDN9, PGAP3, UXS1, XK, CYSTM1, CLDN5, RHCE, FCGRT, TACR3, GDE1, TSPAN10, KCNA1, GPR152, ZDHHC1, ABHD1, SLC2A7, ERMAP, GUCY2C, SLAMF9, CLDN25, ENPP2, GPM6A,
SSR1, CDAN1, SLC30A1, CHRM5, CASD1, PTPN5, MST1R, CCR9, DCSTAMP, ATRN, EPHA10, ADGRL1, UBR3, LMBR1L, ZDHHC9, TEX38, PANX3, SLC9D1, NCLN, JAGN1, ATP5MK, GRAMD4, TENM1, TMPRSS11A, SYNE2,
SLC9A4, PCDHGA11, SLC30A4, GLRA3, SLC9A2, FZD2, GLMP, AADACL2, ADGRF5, RNF180, RASGRP3, CD82, PLPPR1, C1orf185, SPTLC3, KIR2DS3, MRGPRX3, NCEH1, TMCO1, ACE2, CD209, TRPV3, SYBU, CD72, GP1BA,
MT-ND4L, OPN3, HHIP, GLRA2, ERVV-1, RHCG, MARCO, OSCAR, IFNGR2, KIAA2013, LDLR, OR10R2, PGAP6, APOLD1, GOLM2, OR1Q1, SEC14L1, CD200, CYP2U1, OR1L6, VIPR1, SMIM2, ENTPD7, TSPAN11, OR4C6,
PI16, CHRM2, NOMO2, MUC17, LHFPL4, OR14J1, NDUFB3, SLC35F3, TIE1, CD28, PRSS8, TLCD1, SFXN2, PRIMA1, SLC52A3, TMEM106A, MC5R, HIGD2A, FAM151A, OR52A1, OR10J5, DCST2, P2RY12, OPN1SW, KCNMB4,
KCNK12, BTN2A2, CD248, CDH22, XKRX, ADCY6, PCDH11Y, GHSR, EFNA1, M6PR, GPR35, S1PR1, CHRNA3, CNEP1R1, SLC27A6, OR5B2, PTPRA, UPK1A, SLC37A3, CD300A, CPLANE1, GHR, CD34, PGRMC2, IER3IP1,
MILR1, TNFRSF21, SLC6A1, SPACA3, ANPEP, TM4SF19, CERS2, OPN5, STX12, CCDC107, HACD2, LMTK1, VSIG4, BACE1, TEDDM1, DPY19L2, GCNT7, KCNB1, ZDHHC5, DPY19L4, CHST8, NAALADL1, IMMP2L, SEZ6, TM7SF3,
GALNT10, LMAN2L, RNF170, MRC2, SLC47A2, SLC18B1, RNF152, ODF4, LMBRD1, MGAT5, CMTM6, CDH8, ADAM19, KCNK16, PLD3, GCNT1, SLC6A9, ACVRL1, HCST, SLC1A5, MEGF11, TMEM247, YKT6, ATP6V0B, BLTP1,
SDR42E1, RXFP1, CLEC10A, OR4A5, TMEM107, TMEM165, MRGPRG, TAS2R31, TPST1, HLA-DRB1, TNFRSF25, MPP1, OR2D2, GPR149, ENPP5, JAG2, GNPTAB, LRTOMT, TRPC4, FASLG, OR6V1, SHISA2, XYLT2, VN1R2, GOLGA5,
EPHA2, RNF222, TMEM71, TMEM179B, PIRT, KCNE4, CD46, TMEM273, ZDHHC19, CCR10, P2RY2, TMEM263, SLC39A6, AQP8, FADS3, TMIE, TMEM147, TMEM132C, PRRT3, LRRC55, KCNH7, BSND, CD48, ACKR4, CD8B,
GJB2, AVPR2, ANO9, LRRTM2, EPHB4, HLA-DOB, ATP8B1, ADAM28, CD79B, TLR8, ERG28, GREB1, STARD3NL, MACO1, FREM1, SLC7A8, LDLRAD1, ZDHHC22, CLPTM1, GIMAP5, MGAT2, TMEM259, LRIT3, MGAT4A, MMP24,
HEPACAM2, GPR156, PCDHB12, PGAM5, SPCS3, PLB1, EPHB6, NFE2L1, SPTSSB, FCGR2A, SLITRK2, GALNT18, PIGP, GYPB, ECE1, OR5M9, TAS2R39, JAM3, GABRG2, FMO3, OR2M3, SCAMP2, HTR6, NOTCH4, FIS1,
SLC67A2, ABCC10, VPS51, ROMO1, POPDC3, GIPR, OR14I1, SLC6A20, LAMP1, ASIC3, VAT1, SLC35E4, OR51I2, OR52N1, SNPH, LILRB4, SPATA9, MYMK, MFN1, LHFPL5, CNNM4, SLC22A17, NPTN, COA1, OR52B2,
AJAP1, CLDN8, NKG7, FZD1, SLC10A6, OR6C1, LRFN5, OR2M5, CNNM1, OR13C5, RPN2, SYNGR1, PKHD1L1, TMEM45A, CD244, PAQR4, SPPL2C, IL10RA, PCDHB16, TEX10, UNC5B, ABCA13, COX18, OR1B1, TM4SF4,
SLC39A10, S1PR5, FAM162A, SLC35B3, GNRHR, SLC10A2, TMEM106C, MTARC1, NDUFB4, ABHD12, MRGPRX4, DRD5, DLK2, ICOS, MC3R, ITGB3, HTR1E, CSPG4, OR4L1, NAALAD2, SLC35H1, C3AR1, RNF122, MS4A10, PLSCR1,
CD40LG, RNF19A, OR5K1, TMC3, XKR7, SPATA31F1, KCNH6, VSIG10, OPALIN, TRPC3, OR2L3, AVL9, GABRB3, SPEM2, TMEM216, FRRS1, LRRC37A, TMEM254, ATP8B2, LCLAT1, CHSY1, CATSPERH, ATP6V1B2, SLCO1B1, SLC36A2,
PIGR, RTP1, GPR75, PIEZO1, TMEM242, ADGRA3, OR2W1, ASPNAT, FAM194C, P2RY6, ZGRF1, TMEM50A, C10orf105, FRAS1, ATP6V0E1, SMO, MARCHF3, GJD4, SLC25A31, RXYLT1, FRMD3, SLC19A1, NEU3, SEMA4G, SORCS3,
NDUFB5, TPBGL, SLC66A1, ABCA9, NCMAP, DSG2, ZP3, GP1BB, ABCB11, AQP3, DERL2, DNAJC1, ACKR5, OPRD1, CYYR1, ELOA3DP, ALG1, ADAM20, TMEM177, SFT2D2, FSHR, HCN3, ADCK2, ADAM10, SLC35D4,
TTYH1, ADAM7, GABRA4, SLC4A9, SURF1, TMEM234, CD200R1L, KCNG4, ATP11A, OR10Q1, TMEM89, GOLT1A, TSPAN17, CEACAM7, YME1L1, ATP10A, CXCR4, SVOP, SGCE, TNF, ICAM5, CLCN6, GPR20, ITFG1, CA12,
OR4D9, IL2RB, KCNV2, NPY1R, GPR160, APP, ATP5MC3, PLXNB1, SCAMP3, CLMN, CALCR, B4GALT6, TMPRSS2, SLC1A1, NIPAL3, COQ8A, OR1C1, SLC22A16, IZUMO2, COX10, VN1R5, MARCHF8, TOMM20, MCU, TMEM185A,
HERPUD2, CEACAM6, MCOLN3, ASPRV1, GPR65, NALF2, OR2V1, TM6SF1, TAS2R60, DAGLA, VN1R4, MANBAL, LAT, PCDHA11, TMEM267, PEX26, SLC25A34, PLXNC1, CLCA2, PCDHA10, ZP1, MIEF2, TMEM260, CLEC4G, CORIN,
HRK, NINJ1, TGFBR2, SLC25A33, TMEM240, DRAM2, PCDHA7, LRRC8C, BTNL8, SLC18A1, ST7L, SLC25A10, CHPF, IGSF6, ADCY1, SLC25A13, ATP13A1, MCOLN1, CT83, GDPD2, NOC4L, KLRG2, SLC35G3, SLC52A1, TNFSF10,
OR4C3, CLEC7A, ATP9A, ZDHHC20, TMEM178A, BCL2L10, SIGLEC1, OR2V2, SSPN, TMEM215, RRBP1, MFSD2A, GRM1, HLA-DRB4, FCRL2, OR6C70, SLC35E1, MAEA, TEX29, CXCR5, CD99L2, B3GNT6, ADTRP, OR2B11, GRIN1,
C1GALT1C1, GRM2, SYNPR, ENTPD4, OR52L1, OR8U3, TIMM21, RHBDL1, PSD, MS4A13, SLC25A11, DHCR7, OPRL1, RNFT2, PRR7, PLXNB3, FURIN, TCTN3, ADGRF4, CLEC4F, STAB1, SEL1L3, TMED4, TMEM108, VPS45,
EPHX1, SLC22A13, SEC22C, PLAAT3, EDA2R, TMEM81, GPR55, CDH5, UGT2B7, SEC14L3, OR5C1, TIMM23, SLC25A38, MR1, TNMD, FPR2, SFRP2, EMD, OR4P4, TAP1, BIK, TMEM50B, TAS2R20, SDC2, SLC25A6,
SLC13A5, CCDC47, MALL, SLC7A1, OR52E8, VAPB, SLMAP, HAS1, CACNA1F, SELENOI, TMEM258, ABCB7, SLC6A18, TMEM132A, SLC18A2, RPN1, MT-ND1, ST3GAL3, NALCN, TMPRSS6, GJB3, SLC27A4, OR51I1, TAS2R3, TMEM196,
TMEM64, OR51B2, SLC5A2, SQLE, TMED6, ANKRD46, MPDU1, TECRL, OR8J1, SLC38A9, TRPM1, GOLT1B, SLC71A1, NPIPB5, TLR6, LST1, GABRA6, OST4, TSPAN5, ADCK5, TSPAN15, SLC35F5, DHCR24, CHPT1, FZD8,
FOCAD, NRG3, TRPM7, TLCD4, AGPAT5, TMEM14B, RXFP2, IER3, SLC30A8, MARVELD2, HHLA2, CD55, TMEM38B, LMBRD2, MTNR1A, KCNC1, TAS2R10, TAS2R13, VAMP2, MMP16, CLN5, TMEM225, P2RY11, TAS2R50, CLN3,
HLA-DOA, OR11A1, SLC5A11, CLDND1, SLC6A5, C1GALT1, ACSL5, SHISA4, PLPPR5, B3GNT9, OR1A1, ADGRA2, LEPR, AQP1, OR1A2, TRIQK, GABRQ, CLDN12, RGSL1, OR4A16, FER1L6, MCHR2, SLC40A1, ALG3, SPATA31C1,
INSR, HEG1, LPAR2, SFT2D1, MUC4, UBR4, HS3ST1, PCDHB8, OCLN, MCUR1, LIME1, IL17RA, ZMPSTE24, TLR1, SERAC1, BTNL9, DNER, ROM1, PLEKHB1, IL20RB, CD300E, MARCHF5, COQ8B, MARVELD1, CD37,
RIC3, ENPP4, GPR12, SLC49A4, SLAMF7, TMEM80, GP9, FAM163A, ROBO1, OR52B4, MOGAT2, OR52K1, GXYLT2, VANGL1, SELPLG, IRAG1, GGT1, RAMP2, COX14, NOTCH3, TAAR5, SIGLEC10, ADORA3, MT-ND4, UGCG,
ELOA, UNC93B1, PLPP1, CR1, SLC1A3, OR52B6, CD3G, TAAR8, TMEM204, SLC39A9, GUCY2D, FYCO1, SMAGP, APLP1, RAET1E, MELTF, RXFP3, COX7B, ROBO4, ALG10, GPAT2, LILRA1, TRPM3, TNFSF14, MS4A6A,
CD81, CLTRN, TBL2, MLEC, FLT3LG, FAM174B, CHRNA9, ST8SIA6, ARMC10, SSTR4, SLC25A29, SMIM9, IFITM10, DNAJC4, CCKAR, SLC35A5, APH1A, OR13D1, ARL6IP5, MRAP, DAG1, OR8U1, C5orf15, CD302, B3GALT2,
GALNT15, SLC26A3, TMEM200C, G6PC3, OR13C8, ESAM, KCNH8, CDH15, CSF2RA, OCSTAMP, OR56A3, YIPF4, GPR157, SLC22A3, HSD17B2, OXGR1, PLXDC2, TM4SF5, FUT1, OR5B21, HTR7, MAS1, FUT2, TIMMDC1, CLDN18,
VLDLR, OR2M2, GRM3, OR10S1, TMC2, ALG12, SRD5A2, SMIM20, HTR1A, DUOX2, TNFRSF10A, ACSL1, ACVR2A, DPM3, PTCRA, SCN8A, SLC7A14, PANX1, LRP11, KLRC2, EVC2, IL10RB, OR2J2, ABCA3, ABCA4,
ROBO2, HTR3B, SLC35A2, LRRC24, ELOVL5, PCDHGB6, GPR158, SFRP1, OR8I2, SURF4, HACL2, KCNF1, PKD2L1, USH2A, ATP13A4, SIGLEC7, NDUFA1, CD200R1, SLC25A23, GUCY2F, ERN1, SLC33A1, OPRK1, DEMA1, ASGR2,
ATP7A, OR8G1, ERVMER34-1, SIGLEC12, VSIG1, ST6GAL2, OR4F15, CXorf66, IL2RG, SLC5A12, CYSLTR2, L1CAM, SMIM8, FATE1, CMTM5, ZNRF4, PCDHAC2, SLC17A6, BNIP3, VKORC1, GABRB2, SELENOK, OR10H1, PCDHGC4, IL27RA,
NFAM1, ACE, CDH16, SSTR2, CD83, ANO3, TM9SF3, DAD1, TSPAN9, OR2T3, ADAM18, PGAP1, UGT2B28, SLC9B1, POFUT3, LSR, IL1RAPL1, CTXN1, TMUB1, PORCN, LAPTM4A, MISO1, CDH19, OR2G3, ADGRE1,
TSPAN14, OR5D18, ILDR2, DSC3, CRHR1, FAT4, NRROS, CELSR2, IGSF1, C1orf159, CSGALNACT1, PRRG1, SCARF1, KCNJ12, CD84, OR6C68, OR6C76, CABP7, SLC19A3, NCR2, PGBD5, TAS2R46, BRI3BP, PLSCR2, HCAR3,
NIPA1, PET100, TMX2, LNPEP, TMEM175, SLC2A10, MBOAT2, FLRT3, LAIR1, CHST1, OR8B4, CD5, GPR3, NPBWR1, NRG2, SI, MPZL1, SMIM5, CLEC4E, OR4S1, AMIGO2, IL20RA, CDC50B, RAPGEF2, FRRS1L,
FREM3, DPM2, TNFRSF17, OR5D13, ENTPD2, SV2B, GALNT16, TMEM134, GCNT2, GPR34, CLEC9A, SLC30A7, SLC35A1, SLC6A15, SLC25A44, SLC7A11, CD74, OR56B4, PDE3A, ATP9B, OR56A4, GRIA2, TMEM221, ST6GALNAC3, HPN,
TMEM184C, FUNDC1, KCNK7, TNFRSF12A, NPR3, CTXN2, CLEC4A, TMEM214, SLC38A3, MIMS1, SEC61A2

Link: http://amigo.geneontology.org/amigo/term/GO:0016021
